# GOBP_REGULATION_OF_MYELOID_LEUKOCYTE_MEDIATED_IMMUNITY

Organism: Mus musculus
Source: MSigDB 2026.2.Mm, GO biological process

regulation of myeloid leukocyte mediated immunity

Members (73):
Ighg1, Gata1, D6Wsu163e, Unc13d, Bcr, Abr, Ighg2b, Cd177, F2rl1, Fcer1a, Foxf1, Gata2, Mavs, Cx3cr1, Cd300a, Rigi, Fgr, Stx4a, Snx4, Pld2, Lyn, Pram1, Fcgr1, Il13, Fcgr3,
Spi1, Arg1, Ccr2, Ighe, Vamp8, Ddx1, Il4, Itgb2, Lypd10, Ighg3, Ms4a2, Adora2b, Crhr1, Cd84, Ddx21, Hmox1, Rabgef1, Dhx36, Sell, Cxcl5, Fes, Pdpk1, Pomc, Tyrobp, Ighm,
Gab2, Syk, Ticam1, Btk, Rac2, Itgam, Pla2g3, Lypd11, Il4ra, Ighg2c, Il13ra2, Stxbp1, Sphk2, Dnase1, Tac1, Adora3, Dnase1l3, Stap1, Stxbp2, Ptafr, C3, Itgb2l, Fcer1g

Exact source: GO:0002886
